Therapeutic Target Database, successful target

Drugs by highest clinical status
Approved: Mitapivat; Olipudase alfa
Phase 1: RP-L301

Function: Pyruvate kinase that catalyzes the conversion of phosphoenolpyruvate to pyruvate with the synthesis of ATP, and which plays a key role in glycolysis. {ECO:0000269|PubMed:11960989}.
EC number: EC 2.7.1.40
Class: Kinase
Synonyms: Pyruvate kinase 1; Pyruvate kinase isozymes L/R; R-type/L-type pyruvate kinase; Red cell/liver pyruvate kinase
Gene: PKLR
Target: Pyruvate kinase PKLR (PKLR)
